EP300 osteoblast hg19
Homo sapiens, Enrichr library ENCODE TF ChIP-seq 2015

Set type: target genes near binding peaks of a transcription factor in ChIP experiments
Resource: http://genome.ucsc.edu/ENCODE/downloads.html

Genes (2000):
TMEM185B, GRK3, PDPN, MFSD6, ERO1B, DDX21, SPATA2, ZNF300, SART3, FBXO34, SDHAP3, MIR4505, A1BG, RPLP2, AP5S1, ADCY2, HPS6, DNAJC19, ART5, UBAC2, ZNF23, CAMSAP2, TSKU, SMC6, FAM162A,
TTC27, CCDC169, FXYD7, RCE1, COMMD8, GABARAPL1, TNNT1, MSMO1, CXXC4, SMG5, SENP1, GEMIN8, DNAJB2, CCDC126, OTOF, CYBRD1, DNAH10, NEDD1, NSUN6, SLC38A9, DCAF13, PPIL1, FBXO42, MTBP, KY,
WDFY1, USP53, DPH6, TMEM161A, TSHZ3, POLR1F, MYRF-AS1, DPYS, NOTO, C4orf36, MMAA, CCDC183, RAD17, NEK4, PSMA6, DMAP1, TRIM25, HEYL, PAPOLB, UBXN2B, LOC645166, PIK3R5, SOX12, MAGOHB, RECQL5,
C10orf53, LOC100505678, SP5, WDR72, MAGED2, SHISA2, TM2D1, CEMIP, IFNAR2, ZC2HC1C, HINT2, NOL6, NAA38, KCNMB4, SMO, SLC35F3, UGCG, DLST, DNAAF11, CCNP, SAT2, GOLGA7, ZC3H6, CTDSP1, BUD23,
NPY2R, EPB41L4A, MAPKAPK5, ZNF70, PA2G4, LOC100507466, RPL36AL, PPARD, GPR39, DGKG, SLC52A1, MMD, DNAAF10, KLLN, BOD1L1, USP43, LOC100190939, AOPEP, DPY19L2P4, KATNB1, CTNNA1, ERLIN2, HS3ST2, UBFD1, GPR3,
LOC100505876, ELL3, MFAP3, TTYH2, SORCS3, MDH2, CDC42SE2, ZSCAN23, NEBL, SKP1, MOGAT1, ZNF335, NDUFA13, ARMCX2, LRIF1, COL5A1, PODXL, GOT1, PARP16, RAET1K, COXFA4L3, SERAC1, SARM1, ATF1, DET1,
SUCLA2, MYO10, ADCK1, UBE2W, RHEB, SHE, ST8SIA4, BCL6B, UQCRC2, DUT, PEAK3, ZNF804B, ACTL6B, AHI1-DT, RASSF7, ANO5, EFS, ACAD9, CARMIL3, PLPPR1, PFN2, C16orf95, PRPF31, WDHD1, SLC7A14,
PTPN5, SLC60A2, PRPF18, FKBP5, NCMAP, SNRPA1, HARS1, SRRM4, USF1, MBIP, EPM2AIP1, ALOX5, CHDH, C1orf174, CELSR2, DPY19L2, ELOVL4, KYAT3, WFS1, ZGRF1, IREB2, ASNS, PLIN5, LOC148413, EPHA8,
NPY5R, CCDC157, RNLS, SFT2D2, SETX, AP4B1, ARMCX4, NEURL1, SMIM14, NUMBL, GCN1, ASPNAT, FAM131B, RGS7, MIR564, CDX1, TBXA2R, LOC100287015, RAPGEF4, PLIN2, SEM1, TEX9, ZNF295-AS1, CSTB, PSEN1,
IRF9, XRCC6, USP15, FBXO33, PPP1R13B, MIR1281, AKAP9, STK32A, RGS5, PLPP1, METTL21A, LOC388630, LOC100499489, RABEPK, TMEM165, WNT3, ATRNL1, KLC1, TTPA, SLC35B1, ZNF146, LOC728730, HELLS, SOCS4, U2AF1L4,
DBNDD1, SEC24B, PRRX2, NHLRC3, DDX6, DBF4, AASDH, SUCLG2, PROK1, SLC71A1, GABPB2, BSPRY, HYKK, EMX2, IQGAP2, ZNF821, MIR203B, UBE3B, WDR18, LNP1, CNKSR3, NDUFAF5, DIAPH1, TMEM52B, XKRX,
RPL15, ADAR, SREBF2, ECHDC1, SEL1L, ARRDC1-AS1, DNAJC11, GOLGA7B, C19orf48P, RGL2, FOXRED1, PTENP1, RWDD1, MIS18BP1, LOC100130987, CDX2, LOC100192426, MRPL12, ARHGAP5-AS1, CA8, PTPN13, ATP7B, LNPK, ATP1A2, ITGA11,
PIGN, SYDE2, EBNA1BP2, LOC647979, GAL3ST3, GPATCH4, CEP72, GALNT12, NDUFS3, RNF180, TGS1, TTBK2, PPRC1, TMEM179, KDF1, ZC3HC1, AK8, DOCK9, PFKFB2, GPRASP2, GORASP1, PMF1, CIMAP3, PLP1, MIR4634,
JCAD, ASAH2B, UTP18, NGDN, DOLPP1, DZIP3, GSDMD, PRKD1, CHD8, C6orf52, HMGN4, TMEM42, SMIM20, MARCHF3, VTI1A, DOK4, MMP15, C3orf38, MED15, NMBR, SAMM50, ZDHHC12, EED, DRD2, CIAO3,
PGM5, RRP9, FAM114A2, SGMS1, STK38L, TRAPPC3, ITPKC, CYP7B1, TCF15, TFIP11, ZBED8, CPSF1, XPO5, OSTC, ISM2, PRSS22, RECQL, EMC1, UBE2I, NUDT17, AAGAB, YLPM1, USP49, FADS2, BHLHE41,
PHC3, UFSP2, ESS2, CDS2, DEAF1, BRIX1, ACTR3C, XAB2, BAALC, STAT6, RGS22, C15orf61, TMEM215, EIF4E2, ANKK1, ATOH7, MIR2277, SNX18, CILK1, POLR1A, SMIM43, NMUR1, KDM4A, CCDC167, HTR7P1,
ST7L, FBXO44, GINS3, RAB11FIP2, REXO1, MRPS28, KCNS3, TICAM2, ZFP36, SH2D3A, RPL36A-HNRNPH2, PARPBP, CCDC63, METTL22, RAET1L, GTF3C5, C12orf56, LOC100271722, SCAF8, TASOR, LRRC32, LOC200726, EEF1A2, IGFBP3, BANF2,
POLR2L, ZKSCAN7, GNB4, AP5Z1, FNIP1, ABCA4, RABGEF1, ALG5, UNC80, TRNT1, SCARNA2, ZNF517, CABP7, EBF4, PCNX2, RUNX1, CSKMT, SLC36A4, ZNF133, VSTM2L, TF, PARP15, SOWAHB, GABRA2, LOC728012,
KCNT1, SUSD3, ZNF619, PSKH2, ANO9, SLF1, GPR6, CNPY2, TMEM116, STK32B, ENDOD1, POLR3D, HMG20A, GPR107, TRAF3IP2-AS1, ID2, BRSK2, PLEKHJ1, SNRNP200, KCNJ10, RWDD3, SMIM15, KLHL26, GDAP2, SWT1,
RIOK1, ZNF804A, IL15, LINC00475, SLC50A1, ACOX1, DISC1, GCC2, POLR2I, LRRC34, HTR1A, ADRA1D, ACO2, DUS3L, SLC25A40, ARRDC4, SESN3, ARMCX1, PEX26, NFYA, LOC153684, LINC00473, MRM2, SLC35A1, SCO1,
MIR210, POFUT3, KCNJ2, MDH1B, SLC34A2, CCDC136, SACK1B, TBC1D31, RALB, LOC100505622, DYNLT5, AGTRAP, TTC38, CSF1, TTC14, EIF3L, DPY19L4, RASL10B, GLP1R, PHAF1, MROH8, ADGRG2, CFAP65, CRBN, TICAM1,
VSIG2, ACHE, WNK3, PAFAH1B2, RAB5A, MEIOB, MIR184, AJAP1, ANKRD18B, FBXL16, CENATAC, KCNH8, EXOSC9, RBM19, DRC4, SLC66A1, BFAR, CCDC88A, DRAM1, CGN, ACCS, LOC100129858, CCDC69, DOK7, KAT7,
LOC441461, DPYSL4, TMEM170B, PTEN, LOC100507501, DPYSL2, PROSER1, FAM174B, WASHC5, FCHO1, HNRNPA0, TMEM208, CPE, MOB3C, ZSCAN9, ABCA2, TMEM87A, RCBTB2, CLDN1, GEN1, DNAJC28, CRACR2B, HMGCR, NPBWR1, ICA1L,
NCSTN, DPP6, RNPS1, UBN2, PHIP, SEC14L4, SEPSECS, CDNF, SPATA32, MYH14, TTC8, POLDIP2, RNASE4, LRRK2, GPR63, EIF3E, SULF2, LOC100131564, CTSC, GNMT, MAP3K14, DCUN1D4, TBCCD1, CIDEA, LOC286059,
MIR1292, CACNA1D, DLL3, MRPS23, RBBP5, LRCH4, SEC24C, TENT4B, LINGO3, NTF3, SPP1, MVD, SPNS1, ASCC2, CRABP2, TTLL6, TPPP2, TAMALIN, PIGG, TMEM79, GFPT1, ITPKB, TPX2, TRMT1L, SLC2A14,
CBX3P2, SNX27, FLJ32224, TRAPPC6A, ROPN1L, ZMPSTE24, ITGA1, GPN3, ZSCAN21, CNDP2, ZNF576, ARF6, PAK4, ZPBP2, SKA2, UBAP2L, TPGS2, NMB, PLA2G7, CIB1, NFX1, DGAT1, VMA12, KIF9, CFAP410,
SLC12A8, ARID1B, BEND5, SLC30A1, RCSD1, JHY, MRFAP1, TRIP11, C11orf58, TUBA4A, RAB6D, MEGF11, TRIM36, RCAN3AS, PRR11, SPRNP1, MANSC1, HTR6, RNASEK-C17orf49, PARD3B, SLC19A2, SYS1, CHAC1, CFAP69, C1orf50,
C1orf52, LRGUK, FBXL17, PKDREJ, PPM1L, ARK2N, TEC, SS18, TMEM60, WASF2, MAPK4, ZNF548, PANX1, IRF5, MSANTD2, ZNF33B, ZNF441, GPRC5A, FREM3, GPM6A, FAM110D, KCNJ3, LOC254099, RAB3IL1, ZDHHC5,
KBTBD4, REXO4, TCF25, SYT12, NUFIP1, PENK, ZNF280C, PPID, TMEM168, MIR611, ILDR2, EPC2, GUCY1A1, TPBG, HUNK, NAA15, CYFIP2, FBXL9P, CLUHP3, PXMP2, EXOC6B, PLPPR3, LOC400456, AP3M2, SLC1A1,
NANP, SLC4A3, FLJ37035, RPS25, BDKRB2, USB1, RPL36A, SCARB2, TANGO6, TRAPPC4, SAMD5, SAP18, POP4, SPR, SREK1IP1, SIPA1L3, CDH15, SMNDC1, G2E3, MCF2L, LOC643037, C14orf180, TTLL10, PEX7, FASTKD2,
C7orf25, KCNIP3, CHCHD5, VWA5B1, NHLRC2, CALHM2, POLH, RBSN, C14orf39, DYRK1A, SNUPN, FOXN2, COL21A1, TMEM169, GET3, PNMA3, HSDL2, CCDC117, CST6, TBC1D2, UBAP2, LOC339290, TDRD10, COL5A3, ITFG1,
SPATA33, WHRN, SNTG2, TMEM128, HOPX, KLHL20, RIC3, MTARC2, HERPUD2, LOC254128, WDR36, NIM1K, AP1S3, GPRIN3, TNFRSF11B, SLC35E4, RPL32, DNAI2, SLC44A3, PTBP1, TUT4, RDH13, NAA30, LOC100288846, THAP6,
LOC100133612, CLASP1, ABHD17C, PACSIN1, DDX18, FAM222A, NMI, PAQR3, SPTLC2, CWH43, ITPRIPL1, PDSS2, APCDD1L, MPHOSPH10, CCNI, FRG1, ILF2, LOC285540, AQR, GATA6, RPAIN, ROBO2, HCRTR1, NDUFAB1, RTKN2,
PKD2L1, DEUP1, ACTR3B, H3C8, VPS37C, UACA, WDR3, LY6K, FBXO6, PPIH, LTV1, DYDC2, SRSF12, BAIAP2L1, OLFML2A, SLFN11, CLN6, UBQLN1, SLITRK2, E2F4, AMOT, IL13RA1, ZNF229, KIAA0513, VPS4B,
MRPS14, KLHL18, ZNF655, CCDC57, CPSF2, COL6A5, SLC5A1, TAF8, PRR19, PLPBP, MFSD2B, TMEM151B, TOMM70, ATG7, ZSCAN12, SLC5A5, NOL7, MRPL27, WDR17, IMP3, TSPAN33, PITPNB, UQCC2, ZNF334, SLC35H1,
ENPP1, CEP57, VIPAS39, ENTPD7, LOC643923, SEMA4F, LOC644714, SHROOM3, ACP5, EMC10, SELENOV, NUP155, ABAT, USP31, MAT2A, LOC648809, SGSH, SLC2A1, NUDT1, AKR1B1, RAB11FIP4, PEX13, XPNPEP3, TNRC18, STEAP1B,
TCEAL3, LRPPRC, RPS6, TRIP12, ZNF33A, MUC4, RNF121, STK33, SLC25A23, NSMCE2, BTBD9, CALM1, SLC12A2-DT, SERHL, GABRG3, CYP26B1, LOC100505783, PTGIS, AR, FEN1, SPRYD4, SACK1H, TSC1, GFI1B, ULK2,
CHRNA5, WASL, GLTP, ZNF442, LRRC1, SLC35B3, CEP70, MEX3A, GPR27, MTIF3, KCNK15, MXD1, TOP3A, LOC648987, ANKRD44, SOSTDC1, SPTY2D1, NPPB, PNISR, CERS4, ZDHHC6, GAR1, CCDC180, HSPA12B, TAF15,
DUSP18, EEF1G, USP21, PTCH1, EHD1, SLC44A1, THRAP3, OCLN, ADGRG6, THRB, POM121L2, CD82, THUMPD3, MATN2, HPF1, ZNF251, HARS2, PRDM14, NPPC, PABPC3, CUEDC2, TOPBP1, SLC16A11, ZNF74, HPN,
ASAP3, WEE1, LRFN5, MRPL54, MESD, SYK, AARS2, LDAH, NUBP1, RELB, ZNF398, ACOT12, FBN2, NOP14-AS1, FCHO2, ABCA17P, PON3, IL10RA, DKK4, PXMP4, PCDHAC1, STAT3, TBC1D22A, SSBP1, KRT10-AS1,
PHF6, DNTTIP2, TOMM7, PMAIP1, KIF19, NVL, CFAP90, GPR50, GRIN3A, FAM184B, EP300, ARHGDIG, SLC46A3, VPS13A, DUS4L, MAP2K5, IL12A, HNRNPD, CNEP1R1, C1QL1, IER2, MIR320A, WWC3, LOC92249, CENPE,
NUP133, TYSND1, DRC8, ATP6V1C1, CACFD1, NDUFAF6, DUSP3, RC3H2, RAP2B, RNF123, TYW5, HYCC2, COL1A1, LOC100507043, ATP5MC3, PI4K2A, RPL12, OXCT2, CBR4, IFT52, PLAGL1, RMND5B, HSF2BP, MIR3661, TTC12,
CHAC2, GNAI3, EIF2S1, SDHAF4, LOC100130581, SLC43A2, DDX19A, RTL6, ASXL1, ADAM23, ZNF664-FAM101A, ZNF664, CTXN2, CLASP2, CDIN1, AP1M2, PIK3AP1, GPATCH8, CRISPLD2, DDX59, SPEF2, PSENEN, COX4I2, LOC100287314, ACTB, ZNF112,
CHST6, CCDC47, SETD1A, B2M, ZNF502, CCN1, EFHD2, NFASC, LOC728739, LYRM2, SYPL1, CRYGD, TMEM267, DYDC1, DCDC1, MCEE, CEP350, HSD17B10, COG6, ZNF232, DHFR2, TRPA1, RCAN3, ECT2L, SYN1,
MKRN2, DEGS2, GPT2, NOVA1, PPP1R2, PPAT, TMEM258, LOC100129361, LINC00526, EPHB3, MARK1, LOC285375, ROR1, GSC, AKAIN1, WNT9A, MIR596, GOSR1, SZT2, TIGD4, FOXI3, TRIM2, MTMR7, SMC2, RAD1,
ZNF132, SEC23A, SHISAL2B, TMEM132E, RPRD1B, HNRNPA3, STRA6, CADPS2, ZFP36L1, LBH, ITGB3BP, SNX15, ACIN1, NEXN, NEFL, NTSR1, TOGARAM1, NUB1, CSTF2T, NUDT5, SRFBP1, C2CD4C, MPZL3, FBXO24, KRT222,
CELF3, SLC31A2, EMP2, MED28, MGA, STXBP2, RAB19, PAN3, THAP7-AS1, WNT10B, SEMA3C, C1GALT1C1, NGRN, GOLT1B, TDG, COG4, DEPDC1B, CAND2, ZNF672, IZUMO1, ERBIN, NDUFV1, PDGFD, CHERP, PDE8B,
F2RL1, ORC1, LOC728558, ADAMTSL5, UPF2, SLIT1, WARS2, GABRA5, WDR48, LOC100507086, CD2BP2, WNK2, EAF1, GJA4, KIAA0586, LOC728819, INTS4P1, TWIST2, UQCC5, ARIH2, MRPL13, SNORD95, IFNLR1, IGFL3, GTF2H5,
ABCC3, NPC2, JMJD1C, OLIG1, TRUB2, STEAP4, BLM, DNAH8, SLC9D1, COQ4, NUP54, ALKAL1, ASXL3, SCT, SUPT6H, PRLHR, LDLRAP1, GPR183, PPIC, PTGS1, TFPT, PUSL1, ZAR1, MDM4, C2CD5,
DBF4B, TM9SF1, CENPK, BRPF1, CHN2, KCNN1, IWS1, SHMT2, FSCN2, TRAPPC12, B3GNT3, NOTCH1, LOC100128191, NEFH, SLC22A15, SUMO3, NEK11, ADAM33, RNF125, LCA5, SETD2, CYP4F22, RGCC, PAPLN, DDX50,
ARHGAP31, LOC440944, DUSP11, PFKM, MARCHF7, VMO1, BCAS4, RNF157, GBA1, GTSE1, TMEM260, EIF2AK3, PPA2, DPAGT1, SMARCD1, TMEM176A, FYRD1, ELOC, POLR3F, SUCLG1, STK16, LOC100128292, CNOT1, DYNLT1, GSTCD,
CACNB4, RAB27A, RPUSD2, STAM2, LRP5, P2RY6, KRT72, METTL2B, RBMXL1, SLBP, SYS1-DBNDD2, PSMB3, ZNF397, SEC14L5, HAS2, DNAJC2, IFT22, FBXO39, PIEZO2, TGOLN2, KNDC1, HCFC1, MPV17L, GLRX3, EIF4EBP1,
ADM2, PIF1, INAVA, SCNN1B, SLC7A3, CEP63, BMP8A, POLR2C, MTG2, SETMAR, MYL6B, DENND1B, PIGB, AZIN1, KCNS2, EFCAB7, TTC33, LIPT1, HNRNPH3, POLR2E, ZNF546, DNAJB11, CDC26, FBXO38, RPL14,
DTNBP1, HLA-L, EOGT, CAGE1, TEX10, HMGN2, LMTK1, COQ2, OLFML3, SPACA9, NME6, ZNF623, ZNF425, KBTBD2, RAB6B, MAGEF1, UQCRC1, ZNF266, HEATR1, IGFBPL1, OPRM1, SYTL2, UBE2G2, INGX, ACVRL1,
ATP10A, ZNF141, ANKDD1A, CPQ, SLC6A6, RABL3, LOC100131366, RIPPLY3, ARL14EP, WAC, ZNF767P, METTL6, MIPOL1, ADAM11, MAB21L2, RAB40A, RASGRP1, LTAP1, UBA1, SFSWAP, GAS2, SBSPON, BCDIN3D, NPAS2, RWDD2A,
DHX38, PSMD4, PTK2B, SC5D, LOC100507055, GABRQ, CERKL, GNG13, KCTD5, RNF141, HES7, GPALPP1, DOCK2, ALX3, UBE4A, NOSIP, SLC24A3, KRT9, MGAT2, CYB561, B3GNT7, LPAR3, GLYCTK, GTF2E1, GLRA3,
UMODL1, RNASET2, SMG8, KHDC4, CERS3, WFIKKN2, EXOSC4, SGPP2, NEDD4, GRIN2D, SAMD12-AS1, CHAD, PUDP, UBR1, PLA2R1, C21orf91, NUDT18, CDKN2AIP, GRM3, SDCBP, WDR11, PPP1R3D, HAX1, MRPL44, STX5,
PLAA, NDUFB1, PRRT4, POLA1, ZBTB16, ZFPM2, SLC9A1, HDAC7, SLC47A1, ATP2C2, ZBTB8B, SFI1, LOC284385, SGCZ, INTS15, PHKB, VTI1B, FZD10-AS1, ATPSCKMT, CAPZA1, B3GNT2, WBP2NL, MIR423, ALDH4A1, EPHB4,
RCHY1, RFC1, ALOX12, APLF, ANG, LPAR2, RBBP8, CHRAC1, AFAP1L1, SNORA50C, EFNA5, PYCARD, SDCCAG8, RO60, ECD, LY6E-DT, CILP2, DEK, NUP153, GLYR1, ZFAND4, ADCYAP1R1, HNRNPA1L2, BRINP1, ARHGAP40,
SYNE1, PIK3R1, LOC728613, EIF3I, HAGHL, SERHL2, MDM2, MAGEL2, FBXW2, ALDH2, SMPD1, IDH3A, ADIPOR2, ZKSCAN1, PRPS1, CEP83, IGF1R, NFE2, GPAA1, RTKN, FBXW7, ATP6V1H, MANBAL, ENTPD8, EBPL,
SSRP1, ATP5PF, DDX52, CYMP, BTBD10, TOM1L1, NDP, SCYL3, AKR1E2, GFOD2, CPSF7, COPS9, RFXAP, SELENOK, PRPF38A, IST1, HENMT1, DSCC1, TRIP4, PSMD7, MOCOS, TLE2, OLA1, GUSBP5, PYM1,
MIR203A, LOC100288842, ZNF446, OXGR1, LRRC10B, LOC644145, RHBDD1, ARHGEF16, CCDC178, MCPH1, ATAD5, SPSB4, ST20, USP6NL, WNT9B, TMEM68, PRSS57, LASP1, SLC25A6, ANKRD18DP, EIF5A2, CRIP3, MLST8, SEC31A, ZNF460,
CYTH2, KDM1B, MRC2, MIR34B, ZNF791, ANXA2R, GSTM4, RIN1, CYRIB, DNASE2, GABPB1-IT1, UNC5B, CHRNB2, PABPC4L, ACE, COX6A2, CIMAP1C, IQCH, NKIRAS1, ZNF77, SF3A3, ST7-OT4, NKAIN2, C11orf24, EDRF1,
ADGRA1, KHDC1, SPEF1, SLC2A13, PTS, ZNF577, INTS14, CD55, SCARNA17, PMF1-BGLAP, CENPU, MIR3184, TRAPPC11, PCDHGC3, ECRG4, BICDL1, FLCN, MFSD6L, PPOX, DUSP15, NDUFAF7, KIAA1328, UGP2, ZNF346, ZNF408,
CAMK4, IRAK3, TRIM7, KIN, YIPF6, NRG3, VAMP2, CCKAR, ZNF394, LOC375196, RPS6KC1, KIF21A, ABR, TINF2, PLK3, TSPAN14, ANKRD53, ZMAT4, IKZF1, SNHG32, CFAP74, DSG2, RILPL2, COPG1, ZNF516,
LOC646851, CCSER1, CHMP6, CHRNB4, CFAP161, COX18, APBB1, FBXO16, PIGX, BICD1, MNAT1, ZNF487, APBA3, SPOPL, LOC145783, PTCD3, KCNIP2, LOC144486, SNED1, HSPA4, DENND1C, TLCD4-RWDD3, CTNND2, PPP2R1B, PSTPIP2,
BMP8B, C3orf52, PTCHD3, DDX23, ASH2L, GCHFR, CDKL3, LCLAT1, GABPA, GNB2, POLR2K, DOCK7, IFT38, PRCP, ANKRD26, DNAJC24, DOCK1, SLC25A27, ZNF32, INTS12, HDHD2, CCDC169-SOHLH2, CDIPT, KLHL25, MAPK1,
TNFRSF10A, POMP, SLIRP-OT1, MECOM, QRICH1, GAS5, NXPH2, PLS1, GUCY1A2, FUT9, LOC100506713, MTMR2, ZNF24, TOMM22, DYM, RELN, IDE, JOSD1, MLH1, TMC7, CPEB3, SEMA4B, CCNE2, CCDC88C, CYP51A1,
ENPP4, ZNF416, RNF139, MRPL9, TTLL1, WDR24, GOPC, GUF1, RNF34, PIGV, NPHS2, ZNF770, RBPMS2, ARHGEF3, SUPT7L, RAB10, ZNF230, PDE12, ATL3, CLN3, ABHD17B, HS6ST3, MKKS, BNC2, DRAXIN,
RPP40, MED8, PCOLCE2, MAD2L2, LOC100134713, CENPBD1P, SLC38A4, RIPK2, FBXO27, MIR4497, TATDN3, FHIP1A, ARL4D, SEPTIN6, NID1, SCGN, C10orf88, SRSF6, L3MBTL1, CTSF, EFCC1, CCDC90B, C1GALT1, CCT6B, RFC2,
MAST4, UBASH3B, ASB2, OGFOD2, SNX19, ACSF3, EXOC2, SCML2, EME1, VWA3B, CIZ1, CPPED1, SNX31, MX1, RFK, VWA8, TTLL9, RNASEK, KIF5A, NTN4, MYBBP1A, CEBPZ, CYP2S1, ZNF562, LLPH,
ANKRD49, DIRAS2, SLC16A13, ADPGK, FANCI, SNHG7, SLC30A6, SH3BP5L, ULBP3, LINC00511, CEP44, DESI1, MOAP1, LOC100507240, TAF7, ARL5C, LOC100133315, ICE1, CEP95, TMEM91, SNF8, ETV7, LINC00921, PRPF6, NRXN2,
TTC21B, GOLGA1, SRY, KCTD11, CTF1, CACNA1A, MIR574, ZBED11, BMF, ZNF830, CLVS2, ANKS1B, IRAG1-AS1, CDS1, KCNC4, SLC26A5, SERINC1, KIF20B, TTC23L, SLC13A5, ANXA6, DIAPH2, DNAJC16, PDE3A, RBM47,
CHD5, DOK1, LOC100630918, TMC2, MIR4449, PLEKHA1, CHCHD6, TPT1, CYP39A1, LRIG1, SHISAL2A, ATP5PO, TMEM234, AGMAT, DANCR, AGA, LOC729156, COL14A1, RBM33, CDC73, TEFM, STOML2, CCBE1, PELI3, PDAP1,
KCNQ1DN, TSPAN13, GATA2, FBLN1, CLK4, NFYB, MRE11, ZNF639, LITAF, PPP3CB, ARID1A, SULF1, MARCHF11, SETD5, LARP7, KCNS1, VCPKMT, MEIS1, OSER1, GDI2, ABCB4, EIF2S3, HECTD1, PRPF4, ENPP5,
H2AC21, GFRA3, BCKDHA, DCAF5, SDF2, AGL, SRPRA, MTNR1B, PARVA, CLSTN3, PTDSS1, DNAJC3, NCDN, SMC5, TGFBR2, FAM89B, CCDC185, FAM120A2P, TARDBP, LOC728752, COQ7, RWDD4, SDHD, NSG2, CFAP263,
VASH1, BTF3L4, XPNPEP1, ACSS3, TTC21A, YDJC, STX4, SF3B6, DPY30, PSD, CCDC166, NDUFB8, HDDC3, LOC283089, GNG12, COXFA4, PCP4, NIPAL1, GTSE1-DT, PLXDC1, BATF3, SPTSSB, SLC25A30, RNU11, WSCD1,
GPR139, NCCRP1, TSG101, COBLL1, WBP1, DIPK1B, MIR4741, CCDC14, SNX10, ADPRM, PMPCB, TDRP, HSPH1, RPP14, ZNF426, DCUN1D5, RIC8B, TEKT2, MST1L, NUDT19, TMEM196, EDN1, TAF2, SGPP1, SCD5,
AHI1, CHM, MIR4707, NDUFAF1, TRIM44, ASCC3, RRP1B, MYH11, NIPAL4, MRPL51, ALKBH3, HMGCL, ARHGEF37, KANSL3, TYMS, THSD7A, MIR4488, CEP76, TMUB1, EOMES, SLC26A11, SAP30BP, FBXO10, ANXA4, WFDC1,
RHBG, TMEM117, MORC3, NUP42, CLPSL2, FUZ, LRRC45, CHGB, LYSET, SLC26A8, FAM149B1, STX17, LOC100131691, ZC3H11A, MRPL20, MCM5, GTF2B, KCNK12, MARK2P9, DDIT4L, ABHD18, NSUN3, MTMR11, SPG7
